Cer(d18:1/26:1(17Z))
Homo sapiens, Harmonizome dataset HMDB Metabolites of Enzymes

Link: http://www.hmdb.ca/metabolites/HMDB04954
Set type: metabolite
Association: protein-metabolite associations by manual literature curation
Measurement: association by literature curation

Genes (68):
GBGT1, PLEKHA8, PIGM, PIGL, ASAH2, PIGU, PIGA, CERT1, PIGQ, ASAH2B, PLPP1, ABCA7, PLPP2, PIGN, PIGC, NPC2, PIGG, PLPP3, GBA2, ENPP7, GLTPD2, CD1A, PIGS, B3GALT5, SGMS1,
PIGW, UGCG, NSMAF, CERK, GBA1, PIGH, KLRB1, B3GNT5, SPHK1, PIGF, GLTP, SMPD4, SMPD3, SMPD1, GALC, UGT8, CD1C, CERS5, ACER1, LCT, PIGX, PIGB, PIGO, CPTP, ACER2,
PIGP, GM2A, ASAH1, CD1B, LBP, PIGT, PLEKHA8P1, SGMS2, SMPD2, GPAA1, SGPL1, PIGZ, CERS1, PIGY, CD1E, PIGK, PIGV, CD1D
